microRNA set: MAP3K7IP2
Species: Homo sapiens
Database: miEAA, NPInter mature

microRNAs (2):
- hsa-miR-142-3p
- hsa-miR-155-3p
